# essential fructosuria

Organism: Xenopus tropicalis
Source: Alliance of Genome Resources disease annotations
Evidence codes: IEA electronic annotation

A carbohydrate metabolic disorder characterized by elevated fructose levels in the blood and urine following ingestion of fructose and related sugars that has material basis in homozygous or compound heterozygous mutation in KHK on chromosome 2p23.3.

Associated genes (1):
- khk (ketohexokinase): implicated via orthology, IEA based on KHK (Hsa)

Identifier: DOID:0111680
Synonyms: Essential benign fructosuria; fructokinase deficiency; Fructosuria; Hepatic fructokinase deficiency; Ketohexokinase deficiency
Parent terms: is a autosomal recessive disease; is a Fructose Metabolism, Inborn Errors
